Organism: Candida dubliniensis CD36
Source: Gene Ontology annotations
Aspect: biological process
Evidence codes: IEA electronic annotation

Genes annotated directly (2):
- RHO3 (Rho family GTPase): acts upstream of or within, IEA
- RPB7 (DNA-directed RNA polymerase II subunit): acts upstream of or within, IEA

GO term: regulation of septum digestion after cytokinesis
Any process that modulates the rate, frequency or extent of the process of physically separating the septal cell wall material by enzymatic digestion, that occurs after daughter cells are separated by cytokinesis.
Identifier: GO:0010590
Synonyms: regulation of mitotic cytokinetic cell separation
Parent terms: is a regulation of cellular process
Regulates: regulates septum digestion after cytokinesis
